# positive regulation of gene expression (GO:0010628)

Organism: Homo sapiens
Source: miEAA, GO Annotations mature

microRNAs (37):
hsa-miR-101-3p, hsa-miR-106a-5p, hsa-miR-1246, hsa-miR-125a-5p, hsa-miR-130a-3p, hsa-miR-132-3p, hsa-miR-132-5p, hsa-miR-133a-3p, hsa-miR-140-5p, hsa-miR-144-3p, hsa-miR-146a-5p, hsa-miR-17-5p, hsa-miR-182-5p, hsa-miR-183-5p, hsa-miR-205-5p, hsa-miR-206, hsa-miR-20b-5p, hsa-miR-21-5p, hsa-miR-212-3p, hsa-miR-223-3p, hsa-miR-23a-3p, hsa-miR-27a-3p, hsa-miR-27b-3p, hsa-miR-29a-3p, hsa-miR-29b-3p,
hsa-miR-30b-5p, hsa-miR-33b-5p, hsa-miR-34a-5p, hsa-miR-501-5p, hsa-miR-506-3p, hsa-miR-509-3p, hsa-miR-511-5p, hsa-miR-520c-3p, hsa-miR-548c-3p, hsa-miR-640, hsa-miR-769-5p, hsa-miR-92a-3p
